Organism: Bos taurus
Source: Gene Ontology annotations
Aspect: biological process
Evidence codes: IEA electronic annotation; ISS sequence or structural similarity

Genes annotated directly (1):
- RAB25 (RAB25, member RAS oncogene family): involved in, ISS; IEA

Further genes annotated to more specific terms (1):
- SRGAP2 (SLIT-ROBO Rho GTPase activating protein 2)

GO term: pseudopodium organization
A process that is carried out at the cellular level which results in the assembly, arrangement of constituent parts, or disassembly of a pseudopodium, a temporary protrusion or retractile process of a cell, associated with cellular movement.
Identifier: GO:0031268
Synonyms: pseudopodium organisation
Parent terms: is a plasma membrane bounded cell projection organization
Child terms with annotated genes: pseudopodium assembly (1)
